GO term: hexokinase activity
Species: Candidozyma auris
Database: Gene Ontology annotations
Description: Catalysis of the reaction: ATP + D-hexose = ADP + D-hexose 6-phosphate.
Identifier: GO:0004396
Parent terms: is a phosphotransferase activity, alcohol group as acceptor; is a carbohydrate kinase activity
Child terms with annotated genes: glucokinase activity (1); fructokinase activity (1); mannokinase activity (1)
Aspect: molecular function
Evidence codes: IEA electronic annotation

Genes annotated directly (1):
- B9J08_005226: enables, IEA

Further genes annotated to more specific terms (1):
B9J08_002566
